Compound: Trazodone hydrochloride
Species: Homo sapiens
Database: DSigDB
Evidence: ChEMBL activity

Targets (1):
- HSD17B10 (hydroxysteroid 17-beta dehydrogenase 10): Potency 25118.9 nM
